# spliceosomal snRNP assembly

Organism: Sus scrofa
Source: Gene Ontology annotations
Aspect: biological process
Evidence codes: IBA biological aspect of ancestor; IEA electronic annotation; ISS sequence or structural similarity

The aggregation, arrangement and bonding together of one or more snRNA and multiple protein components to form a ribonucleoprotein complex that is involved in formation of the spliceosome.

Genes annotated directly (5):
- A0A287AZB7: involved in, IBA
- COIL (coilin): involved in, IBA
- LSM4 (LSM4 homolog, U6 small nuclear RNA and mRNA degradation associated): involved in, IBA
- SNRPD2 (small nuclear ribonucleoprotein D2 polypeptide): involved in, ISS
- SNRPE (small nuclear ribonucleoprotein polypeptide E): involved in, IBA; IEA; ISS

Genes annotated directly: involved in, IEA (9):
SNRPF, LOC100620274, PRP4K, GEMIN2, PRMT7, LOC100624586, SNRPC, SART3, SNRPG

Genes annotated directly: involved in, IBA; IEA (5):
GEMIN7, DDX20, GEMIN6, GEMIN5, STRAP

Genes annotated directly: involved in, IEA; IBA (5):
CLNS1A, SNRPD3, GEMIN4, GEMIN8, SNRPD1

Further genes annotated to more specific terms (7):
PRPF19, PRPF3, PRPF31, PRPF6, PRPF8, Sus scrofa (pig) U4 spliceosomal RNA (ENSSSCG00000044578.1, ENSSSCG00030019557.1, ENSSSCG00045021534.1, ENSSSCG00055015279.1), USP4

Identifier: GO:0000387
Parent terms: is a protein-RNA complex assembly; part of mRNA splicing, via spliceosome
Child terms with annotated genes: spliceosomal tri-snRNP complex assembly (10)
